LCA5L (Homo sapiens): relations recorded in curated interaction databases

LCA5L interacts with APP (IntAct) [PMID 32814053]; ATXN1 (IntAct) [PMID 32814053]; CCDC136 (BioGRID) [PMID 32296183]; CCDC197 (IntAct/BioGRID) [PMID 32296183]; CHMP4C (BioGRID) [PMID 31586073]; CTNNB1 (BIND) [PMID 15304487]; DDX39A (BioGRID) [PMID 32393512]; DENND4A (BIND) [PMID 14980218]; E2F4 (BIND) [PMID 15525513, 15782160]; ECT2 (BioGRID) [PMID 31586073]; EGFR (BioGRID) [PMID 28065597]; ESR1 (BIND) [PMID 15304487, 15345050, 16009131]; EXOSC5 (IntAct/BioGRID) [PMID 32296183]; FCHSD2 (IntAct/BioGRID) [PMID 32296183]; FOXA1 (BIND) [PMID 16009131]; GBP5 (IntAct/BioGRID) [PMID 30021884]; GRN (IntAct) [PMID 32814053]; H3-4 (BIND) [PMID 15680324]; H4C1 (BIND) [PMID 15345777]; H4C11 (BIND) [PMID 15345777]; H4C12 (BIND) [PMID 15345777]; H4C13 (BIND) [PMID 15345777]; H4C14 (BIND) [PMID 15345777]; H4C15 (BIND) [PMID 15345777]; H4C16 (BIND) [PMID 15345777].
LCA5L interacts with H4C2 (BIND) [PMID 15345777]; H4C3 (BIND) [PMID 15345777]; H4C4 (BIND) [PMID 15345777]; H4C5 (BIND) [PMID 15345777]; H4C6 (BIND) [PMID 15345777]; H4C8 (BIND) [PMID 15345777]; H4C9 (BIND) [PMID 15345777]; HEATR6 (BIND) [PMID 16009131]; HTT (IntAct) [PMID 32814053]; IKBIP (IntAct/BioGRID) [PMID 32296183]; KIF1B (IntAct) [PMID 32814053]; KIF20A (BioGRID) [PMID 31586073]; KRT75 (IntAct/BioGRID) [PMID 32296183]; KRT76 (IntAct/BioGRID) [PMID 32296183]; KRT80 (IntAct/BioGRID) [PMID 32296183]; KRT81 (IntAct/BioGRID) [PMID 32296183]; MED1 (BIND) [PMID 15989967]; MED11 (BIND) [PMID 15989967]; MED19 (BIND) [PMID 15989967]; MED21 (BIND) [PMID 15989967]; MED25 (BIND) [PMID 15989967]; NMI (IntAct/BioGRID) [PMID 25416956]; PADI4 (BIND) [PMID 15345777]; PBXIP1 (IntAct/BioGRID) [PMID 32296183]; PCM1 (IntAct/BioGRID) [PMID 28514442, 33961781].
LCA5L interacts with POLR2A (BIND) [PMID 15899964, 16009131]; PRPH (IntAct/BioGRID) [PMID 32296183]; RBL2 (BIND) [PMID 15525513]; RET (BioGRID) [PMID 28514442, 33961781]; RNF123 (BioGRID) [PMID 29676528]; RYBP (IntAct) [PMID 34316702]; SP1 (BIND) [PMID 14980218]; SUV39H2 (IntAct/BioGRID) [PMID 23455924]; SYCE1L (BioGRID) [PMID 32296183]; TAF1 (BIND) [PMID 15899964]; TFIP11 (IntAct/BioGRID) [PMID 25416956, 31515488]; TP53 (BIND) [PMID 14980218]; TPM3 (IntAct/BioGRID) [PMID 25416956, 31515488]; TSGA10IP (IntAct/BioGRID) [PMID 32296183]; WFS1 (IntAct) [PMID 32814053]; ZDHHC17 (IntAct/BioGRID) [PMID 24705354]; ZGPAT (IntAct/BioGRID) [PMID 32296183].